Organism: Rattus norvegicus
Source: Rat Genome Database disease ontology annotations
Evidence codes: ISO sequence orthology; ISS sequence or structural similarity

Genes annotated directly (2):
- Cant1 (calcium activated nucleotidase 1): ISO from CTD; ISO from ClinVar PMID:25741868; ISS from MouseDO
- Xylt1 (xylosyltransferase 1): ISO from CTD; ISO from ClinVar PMID:24581741

Disease: Desbuquois dysplasia
An osteochondrodysplasia characterized by short stature, joint laxity, scoliosis, and advanced carpal ossification with a delta phalanx.
Identifier: DOID:0060462
Synonyms: Desbuquois Syndrome; micromelic dwarfism with vertebral and metaphyseal abnormalities and advanced carpotarsal ossification
Parent terms: is a polydactyly; is a osteochondrodysplasia; is a Heterotopic Ossification; is a Joint Instability; is a Dwarfism; is a Craniofacial Abnormalities
Child terms with annotated genes: Desbuquois Dysplasia 2 (1); Desbuquois Dysplasia 1 (2)
